primary ciliary dyskinesia 46
Mus musculus, Alliance of Genome Resources disease annotations

A primary ciliary dyskinesia characterized by recurrent sinus and respiratory infections, with reduced pulmonary function and uncoordinated beating of respiratory cilia that has material basis in homozygous mutation in the STK36 gene on chromosome 2q35. Situs abnormalities have not been reported.

Identifier: DOID:0070758
Synonyms: CILD46; STK36-related condition
Parent terms: is a autosomal recessive disease; is a primary ciliary dyskinesia
Evidence codes: IEA electronic annotation

Associated genes (1):
- Stk36 (serine/threonine kinase 36): implicated via orthology, IEA based on STK36 (Hsa)
